Organism: Saccharomyces cerevisiae
Source: TFLink, small-scale evidence

Targets (35):
- AFR1 (Afr1p): array technology/partial DNA sequence identification by hybridization,chromatin immunoprecipitation array,tag visualisation by enzyme assay [Yeastract]; PMID 19234305, 22621902, 15343339, 14739279, 24170807
- BGL2 (glucan 1,3-beta-glucosidase): array technology/partial DNA sequence identification by hybridization,northern blot [Yeastract]; PMID 10594829, 14739279, 24170807
- CCW14 (Ccw14p): array technology/partial DNA sequence identification by hybridization,chromatin immunoprecipitation array,northern blot [Yeastract]; PMID 12399584, 10594829, 15343339, 14739279, 24170807
- CHS3 (chitin synthase CHS3): array technology/partial DNA sequence identification by hybridization,northern blot [Yeastract]; PMID 22621902, 10594829, 20385592, 14739279, 24170807
- CIS3 (Cis3p): array technology/partial DNA sequence identification by hybridization,chromatin immunoprecipitation array,northern blot [Yeastract]; PMID 12399584, 10594829, 15343339, 14739279, 24170807
- CRG1 (S-adenosylmethionine-dependent methyltransferase): array technology/partial DNA sequence identification by hybridization,reverse transcription pcr [Yeastract]; PMID 24170807, 22621902, 14739279, 22028670
- CRH1 (transglycosylase): array technology/partial DNA sequence identification by hybridization,chromatin immunoprecipitation array,northern blot,tag visualisation by enzyme assay [Yeastract]; PMID 22621902, 12399584, 10594829, 15343339, 14739279, 24170807 and 1 more
- CTT1 (catalase T): array technology/partial DNA sequence identification by hybridization,northern blot [Yeastract]; PMID 10594829, 24170807, 18931682
- CWP1 (Cwp1p): array technology/partial DNA sequence identification by hybridization,chromatin immunoprecipitation array,northern blot,tag visualisation by enzyme assay [Yeastract]; PMID 19234305, 22621902, 10594829, 12399584, 14665455, 15343339 and 6 more
- FIT2 (Fit2p): northern blot [Yeastract]; PMID 10594829, 24170807
- FKS1 (1,3-beta-D-glucan synthase): array technology/partial DNA sequence identification by hybridization,chromatin immunoprecipitation array,northern blot [Yeastract]; PMID 15343339, 10594829, 14739279, 24170807
- GPD1 (glycerol-3-phosphate dehydrogenase (NAD(+)) GPD1): array technology/partial DNA sequence identification by hybridization,reverse transcription pcr [Yeastract]; PMID 24170807, 14739279, 27693355, 18931682
- GSC2 (1,3-beta-glucan synthase GSC2): array technology/partial DNA sequence identification by hybridization,northern blot [Yeastract]; PMID 22621902, 10594829, 24170807
- HSP12 (lipid-binding protein HSP12): array technology/partial DNA sequence identification by hybridization,fluorescence-activated cell sorting [Yeastract]; PMID 22621902, 26446933, 14739279, 24170807, 18931682
- HSP150 (heat shock protein HSP150): array technology/partial DNA sequence identification by hybridization,chromatin immunoprecipitation array,northern blot [Yeastract]; PMID 12399584, 10594829, 14665455, 15343339, 16709784, 14739279 and 1 more
- IME1 (transcription factor IME1): tag visualisation by enzyme assay [Yeastract]; PMID 26510787, 24170807
- IME2 (protein kinase IME2): chromatin immunoprecipitation array,tag visualisation by enzyme assay [Yeastract]; PMID 15343339, 26510787, 24170807
- INO1 (inositol-3-phosphate synthase INO1): northern blot [Yeastract]; PMID 18842580, 24170807
- KAR2 (Hsp70 family ATPase KAR2): northern blot [Yeastract]; PMID 18842580, 24170807
- KDX1 (putative protein kinase KDX1): array technology/partial DNA sequence identification by hybridization,chromatin immunoprecipitation array,chromatin immunoprecipitation assay,northern blot,tag visualisation by enzyme assay [Yeastract]; PMID 19234305, 22621902, 10594829, 12399584, 18842580, 14739279 and 3 more
- MLP1 (Mlp1p): array technology/partial DNA sequence identification by hybridization,chromatin immunoprecipitation assay,northern blot,tag visualisation by enzyme assay [Yeastract]; PMID 19234305, 22621902, 10594829, 18842580, 30343693, 14739279 and 1 more
- NAG1 (Nag1p): tag visualisation by enzyme assay [Yeastract]; PMID 18310357, 24170807
- PIR1 (beta-1,3-glucan linked protein): array technology/partial DNA sequence identification by hybridization,northern blot [Yeastract]; PMID 10594829, 14739279, 24170807
- PIR3 (beta-1,3-glucan linked protein): array technology/partial DNA sequence identification by hybridization,northern blot [Yeastract]; PMID 22621902, 10594829, 14739279, 24170807, 18931682
- PRM5 (pheromone-regulated protein PRM5): array technology/partial DNA sequence identification by hybridization,northern blot [Yeastract]; PMID 22621902, 10594829, 14739279, 24170807
- PST1 (Pst1p): array technology/partial DNA sequence identification by hybridization,northern blot,tag visualisation by enzyme assay [Yeastract]; PMID 22621902, 10594829, 20385592, 11016834, 14739279, 24170807 and 1 more
- PTP2 (tyrosine protein phosphatase PTP2): array technology/partial DNA sequence identification by hybridization,northern blot,quantitative reverse transcription pcr [Yeastract]; PMID 22621902, 30166606, 11923319, 14739279, 24170807
- RCK1 (putative serine/threonine protein kinase RCK1): chromatin immunoprecipitation array,northern blot [Yeastract]; PMID 15343339, 12399584, 23660188, 24170807
- SEC28 (coatomer subunit epsilon): northern blot [Yeastract]; PMID 10594829, 24170807
- SED1 (Sed1p): array technology/partial DNA sequence identification by hybridization,chromatin immunoprecipitation array,northern blot,tag visualisation by enzyme assay [Yeastract]; PMID 19234305, 10594829, 12399584, 15343339, 14739279, 24170807
- SLT2 (mitogen-activated serine/threonine-protein kinase SLT2): array technology/partial DNA sequence identification by hybridization,chromatin immunoprecipitation assay,northern blot [Yeastract]; PMID 22621902, 26933180, 10594829, 14665455, 11923319, 14739279 and 2 more
- SPS100 (Sps100p): array technology/partial DNA sequence identification by hybridization,northern blot [Yeastract]; PMID 10594829, 24170807, 18931682
- TDH1 (glyceraldehyde-3-phosphate dehydrogenase (phosphorylating) TDH1): array technology/partial DNA sequence identification by hybridization,reverse transcription pcr [Yeastract]; PMID 24170807, 14739279, 27693355, 18931682
- YNL058C (uncharacterized protein): array technology/partial DNA sequence identification by hybridization,northern blot [Yeastract]; PMID 22621902, 10594829, 14739279, 24170807
- YPR078C (uncharacterized protein): northern blot [Yeastract]; PMID 18842580, 24170807

Transcription factor: RLM1 (Rlm1p)
